Gene list: SMAD4
Species: Homo sapiens
Database: Harmonizome dataset Pathway Commons Protein-Protein Interactions
Description: SMAD family member 4. This gene encodes a member of the Smad family of signal transduction proteins. Smad proteins are phosphorylated and activated by transmembrane serine-threonine receptor kinases in response to TGF-beta signaling. The product of this gene forms homomeric complexes and heteromeric complexes with other activated Smad proteins, which then accumulate in the nucleus and regulate the transcription of target genes. This protein binds to DNA and recognizes an 8-bp palindromic sequence (GTCTAGAC) called the Smad-binding element (SBE). The Smad proteins are subject to complex regulation by post-translational modifications. Mutations or deletions in this gene have been shown to result in pancreatic cancer, juvenile polyposis syndrome, and hereditary hemorrhagic telangiectasia syndrome. [provided by RefSeq, Oct 2009] (NCBI Entrez Gene Database, 4089)
Link: http://www.ncbi.nlm.nih.gov/gene/4089
Set type: interacting protein
Association: protein-protein associations from low-throughput or high-throughput protein-protein interaction data
Measurement: association by data aggregation

Genes (1015):
ABI1, ABR, ACAP2, ACOT11, ACSF2, ACTL6A, ACTN4, ACVR1B, ADAM10, ADRM1, AGK, AHNAK, AIDA, AKT1, AKT1S1, ALYREF, ANAPC7, ANKFY1, ANKRD11, ANXA1, ANXA11, ANXA2, ANXA3, ANXA4, ANXA5,
ANXA6, ANXA7, ANXA9, AP1G1, AP1M2, AP1S1, AP2A1, AP2A2, AP2B1, AP2M1, AP3B1, AP3D1, AP3M1, AP3S1, APBB2, APP, APPL2, AR, ARAF, ARAP1, ARAP3, ARCN1, ARF1, ARF4, ARF6,
ARFGEF1, ARFGEF2, ARFRP1, ARHGAP1, ARHGAP17, ARHGAP18, ARHGAP35, ARHGAP8, ARHGEF1, ARHGEF10L, ARHGEF11, ARHGEF2, ARHGEF26, ARHGEF7, ARL1, ARL15, ARL2, ARL5A, ARL5B, ARL6IP1, ARL8A, ARL8B, ASAH1, ASPSCR1, ATF2,
ATF7IP, ATG3, ATG5, ATG7, ATM, ATP6V0C, ATP6V0D1, ATP6V1A, ATP6V1B2, ATP6V1C1, ATP6V1C2, ATP6V1D, ATP6V1E1, ATP6V1G1, ATP6V1H, ATR, ATXN2L, BACH1, BAIAP2, BAZ1A, BAZ1B, BAZ2A, BCAP29, BCAP31, BCCIP,
BET1, BIN1, BLOC1S1, BLOC1S2, BLOC1S4, BLOC1S5, BLOC1S6, BNIP1, BRCA1, BTRC, BUB3, C1orf116, CAB39, CACYBP, CAD, CADPS2, CALM1, CALR, CAMK2D, CAMK2G, CANX, CASK, CAV1, CBFA2T2, CBFA2T3,
CBX1, CBX3, CBX8, CCDC50, CCNC, CCND1, CCNT1, CCNT2, CCP110, CCT6A, CD59, CDC23, CDC42, CDC42BPB, CDC42BPG, CDC42SE2, CDC5L, CDIPT, CDK1, CDK11A, CDK2, CDK4, CDK5, CDK8, CDK9,
CDKN1A, CEBPA, CEBPB, CEBPD, CENPV, CEP97, CFL1, CHD3, CHD4, CHD8, CHEK1, CHMP1A, CHMP1B, CHMP2A, CHMP5, CHMP6, CHP1, CIB1, CISD2, CITED1, CKAP5, CLASP2, CLCN7, CLN5, CLPB,
CLTA, CLTC, CNKSR1, CNN2, CNOT11, CNOT12, CNOT2, CNOT3, CNPY3, COG3, COG4, COG5, COMMD3, COPB1, COPB2, COPE, COPG1, COPS5, COPZ1, CPLX1, CPNE1, CPNE3, CPSF7, CREBBP, CRYAB,
CSNK1A1, CSNK1D, CSNK2A2, CTBP1, CTBP2, CTCF, CTNNB1, CTNND1, CTSA, CUX1, CYFIP2, DACH1, DAXX, DCAF7, DCP1A, DCP1B, DCTN2, DCTN3, DDX39B, DGKA, DGKK, DGKQ, DHX8, DIAPH1, DIDO1,
DLX1, DLX4, DNAJA2, DNAJB2, DNM1L, DNM2, DNMBP, DOCK1, DOCK5, DOCK6, DOCK9, DOP1B, DRAP1, DST, DTNBP1, DUSP3, DVL1, DYNC1H1, DYNC1I2, DYNC1LI1, DYNC1LI2, DYNLL1, DYNLRB1, DYRK1A, E2F4,
E2F5, ECSIT, EEF1A1, EFEMP1, EGFR, EHD1, EHD4, EID2, EIF2AK4, EIF2B1, EIF2B2, EIF2B3, EIF2B4, EIF2B5, EIF2D, EIF4A3, ELMO3, EP300, EPB41L2, EPB41L5, EPHA2, EPHB2, EPS8, EPS8L2, EPS8L3,
ERBB3, ERBIN, ERGIC1, ERGIC2, ERGIC3, ERLIN1, ERLIN2, ESR1, ESR2, EWSR1, EXOC1, EXOC2, EXOC3, EXOC4, EXOC5, EXOC6, EXOC7, EXOC8, EXPH5, FAM222A, FAM222B, FBLN1, FBXO30, FBXO34, FERMT1,
FGD3, FGD4, FHL1, FHL2, FHL3, FIG4, FLII, FLNB, FLOT1, FN1, FNBP1L, FOS, FOSB, FOXG1, FOXH1, FOXO1, FOXO3, FOXO4, FRMPD3, FSTL3, GAA, GADD45GIP1, GALC, GAPVD1, GATA2,
GBA1, GBF1, GDI2, GIGYF2, GLI3, GLYR1, GM2A, GNA11, GNAI1, GNAI2, GNAI3, GNAQ, GNAS, GNB1, GOLGA7, GOLIM4, GOLPH3, GOLPH3L, GOLT1B, GOPC, GOSR1, GOSR2, GPNMB, GPRC5A, GRB2,
GRIPAP1, GRTP1, GSK3B, GTPBP1, HAUS1, HAUS3, HAX1, HCFC1, HDAC1, HDAC2, HDAC3, HDAC8, HDGF, HDLBP, HERC5, HGS, HIP1, HIP1R, HLA-B, HLA-C, HMG20A, HNF4A, HOOK1, HOOK2, HOXA9,
HOXC8, HSPA1B, HSPA8, HTT, ILK, ILKAP, IPCEF1, IQGAP1, IQGAP2, IQGAP3, IRF3, IRF7, IRF9, IRS1, ISG15, IST1, ITGB4, ITK, ITPK1, JAK1, JUN, JUNB, JUND, KAT2A, KAT2B,
KDM6B, KHDRBS1, KIF11, KIF1A, KIF20B, KIF2A, KIF4A, KIF5B, KIFC1, KLC1, KLC2, KLC4, KLF5, KNTC1, KPNA2, KPNB1, LAMP1, LAMP2, LAMTOR3, LAMTOR5, LANCL1, LDB1, LEF1, LEMD3, LGMN,
LGR5, LIN7C, LMO7, LRBA, LRCH1, LRCH4, LRP10, LSG1, LYL1, LYN, MAD2L1, MAP1S, MAP2K2, MAP2K3, MAP2K4, MAPK1, MAPK13, MAPK14, MAPK3, MAPK7, MAPK8, MAPK8IP3, MAPKAPK2, MAPKAPK3, MAPRE1,
MARK2, MAX, MBD3, MCM2, MDM4, MECOM, MED15, MEF2A, MEX3B, MFN2, MOB1B, MON2, MOSPD2, MTCH1, MTOR, MVB12A, MVP, MYH9, MYO6, MYO7B, MYOD1, MYOF, NAAA, NAGLU, NAPA,
NAPG, NAT8, NCAPG, NCBP1, NCOA1, NCOR1, NCSTN, NEDD1, NEDD8, NEK6, NEK9, NELFCD, NEU1, NF1, NF2, NHERF2, NIBAN2, NKIRAS2, NKX2-5, NKX3-2, NLK, NOTCH4, NR0B2, NR2F2, NRAS,
NRBP1, NRF1, NSF, NSMCE3, NUAK2, NUDC, NUP153, NUP214, NUP50, OBI1, OCLN, OPA1, OSBP, OSBPL10, OSBPL11, OSBPL3, OSBPL8, OTUB1, OXSR1, PABPC1, PACSIN2, PAK1, PAPPA2, PARD3, PARD3B,
PARP1, PASK, PAX6, PBK, PBRM1, PCID2, PCTP, PCYOX1, PDCD4, PDCD6, PDCD6IP, PDS5A, PDS5B, PDZD8, PGAM5, PHB1, PHB2, PHLDA2, PHLDA3, PIAS1, PIAS2, PIAS3, PIAS4, PICK1, PIK3C2B,
PIK3R1, PIK3R4, PIN1, PITPNA, PITPNB, PITPNM1, PJA1, PKM, PKN2, PLA2G4A, PLA2G4B, PLEC, PLEK2, PLEKHA1, PLEKHA2, PLEKHA5, PLEKHA7, PLEKHF2, PLEKHG3, PLEKHH1, PLG, PLIN3, PLK4, PLS1, PMF1,
PPM1A, PPM1B, PPP1CA, PPP1CB, PPP1R7, PPP1R9B, PPP2CA, PPP2R1B, PPP2R2A, PPP4R3A, PPP5C, PPT1, PRAF2, PRKAA1, PRKAB1, PRKAG1, PRKAR1B, PRKAR2A, PRKCD, PRKDC, PRKG1, PRPF40A, PSAP, PSEN1, PSG2,
PSG9, PSMD11, PSPC1, PTK2, PTK2B, PTP4A1, PTPN1, PTPN6, PTPN9, RAB10, RAB11B, RAB11FIP5, RAB13, RAB14, RAB17, RAB18, RAB19, RAB1A, RAB1B, RAB20, RAB21, RAB23, RAB25, RAB2A, RAB2B,
RAB33B, RAB34, RAB35, RAB38, RAB3B, RAB3GAP1, RAB3GAP2, RAB43, RAB5A, RAB5B, RAB5C, RAB6A, RAB7A, RAB8A, RAB9A, RABAC1, RABEP1, RABL2A, RABL3, RABL6, RAC1, RAC2, RACGAP1, RACK1, RALA,
RALB, RAN, RANBP1, RANBP17, RANBP2, RANGAP1, RAP1A, RAP1GDS1, RAP2B, RAPGEF4, RASD2, RASL11A, RASL12, RB1, RBBP4, RBBP7, RBL1, RBX1, RELA, REPS1, RFX1, RHEB, RHEBL1, RHOA, RHOD,
RHOF, RHOG, RHOJ, RHOT1, RHOT2, RIC8A, RIF1, RIMS1, RIN1, RINT1, RIPK2, RMND1, RMND5B, RNF11, RNF138, RNF14, ROCK1, RPL28, RPL3, RPL4, RPS27A, RPS6KA1, RPS6KA3, RPS6KA4, RPS6KA5,
RRAS, RRAS2, RSF1, RSPH14, RSU1, RTN3, RUFY1, RUNX1, RUNX1T1, RUVBL1, SACK1G, SACM1L, SAP18, SAP30, SAR1A, SASH3, SCAMP1, SCAMP2, SCAMP3, SCAMP4, SCARB2, SCFD1, SCFD2, SCP2, SCYL1,
SDF4, SEC22B, SEC23A, SEC31A, SEC61A1, SEC61B, SEC61G, SEL1L, SELENBP1, SEPTIN10, SEPTIN11, SEPTIN14, SEPTIN2, SEPTIN7, SEPTIN8, SEPTIN9, SERPINA1, SFT2D2, SFT2D3, SGK3, SH2D3A, SH3BP1, SH3GL2, SH3GLB1, SH3GLB2,
SHANK2, SHB, SHD, SIGMAR1, SIK3, SIN3A, SIN3B, SKI, SKIL, SKP1, SKP2, SLC25A12, SLC25A3, SLC25A33, SLC25A5, SLC25A6, SLC30A9, SMAD1, SMAD2, SMAD3, SMAD5, SMAD6, SMAD7, SMAD9, SMARCA2,
SMARCA4, SMARCA5, SMARCE1, SMC1A, SMC2, SMC3, SMC4, SMURF1, SMURF2, SNAP23, SNAP29, SNAPIN, SNF8, SNIP1, SNPH, SNRNP70, SNTB2, SNW1, SNX1, SNX12, SNX13, SNX14, SNX15, SNX17, SNX2,
SNX27, SNX3, SNX4, SNX5, SNX6, SNX7, SNX8, SNX9, SOX12, SP1, SPC25, SPECC1L, SPTBN1, SQOR, SQSTM1, SSBP2, SSBP3, SSBP4, SSRP1, STAG1, STAM, STAMBPL1, STARD10, STARD5, STARD7,
STAT1, STAT3, STAT5A, STAT5B, STAT6, STEAP3, STK11, STK11IP, STK35, STK38, STK39, STOML2, STRADA, STUB1, STX12, STX16, STX17, STX18, STX3, STX4, STX5, STX7, STXBP2, STXBP3, SUMO1,
SUPT16H, SWAP70, SYK, SYNE2, SYNJ2BP, TAGLN2, TAL1, TAOK1, TAOK3, TAP1, TAP2, TBC1D1, TBC1D10B, TBC1D15, TBC1D17, TBC1D4, TBC1D9B, TCF12, TCF4, TCP1, TCTA, TDG, TDP1, TEC, TELO2,
TENM3, TFDP1, TFE3, TFRC, TGFB1, TGFB1I1, TGFBR1, TGFBR2, TGFBRAP1, TGIF1, THOC2, THOC5, TJP1, TJP2, TLE1, TLE2, TLE3, TLE4, TLE5, TLE6, TLN1, TLN2, TM9SF1, TM9SF2, TMED1,
TMED10, TNFAIP8, TNK1, TOB1, TOM1, TP53BP2, TPX2, TRAP1, TRAPPC3, TRAPPC4, TRAPPC5, TRIM24, TRIM28, TRIM33, TRIM35, TRPS1, TRRAP, TSC1, TSG101, TSSK3, TTC19, TTI1, TUBGCP2, TXLNA, TXLNG,
U2AF2, UBA52, UBAP2L, UBB, UBC, UBE2D1, UBE2D3, UBE2I, UBE2L3, UBE2Z, UCHL3, UHMK1, UHRF1, UHRF2, ULK3, UNC93B1, URGCP, USB1, USE1, USH1C, USO1, USP15, USP7, USP8, USP9X,
VAC14, VAMP3, VAMP7, VAMP8, VAPA, VAPB, VASP, VAV2, VIPAS39, VPS11, VPS16, VPS18, VPS25, VPS26A, VPS28, VPS29, VPS33A, VPS33B, VPS35, VPS36, VPS37B, VPS39, VPS45, VPS4A, VPS4B,
VPS51, VPS52, VRK1, VTA1, VTI1A, WASF2, WASH2P, WASHC2A, WASHC4, WASHC5, WASL, WDCP, WDFY1, WDFY3, WLS, WRNIP1, WWP1, WWP2, XPO4, XPO5, XPO7, XPOT, YAF2, YEATS4, YIF1A,
YKT6, YTHDF2, YY1, ZBED5, ZFPL1, ZFYVE1, ZFYVE9, ZMIZ1, ZMYM2, ZNF423, ZNF521, ZNF8, ZW10, ZWILCH, ZWINT
